Phenotype: increased protein autophosphorylation during vegetative growth
Species: Schizosaccharomyces pombe
Database: PomBase single-locus phenotype annotations
Description: A cellular process phenotype observed in the vegetative growth phase of the life cycle in which the occurrence of autophosphorylation of one or more specific proteins, or of specific protein sites, is increased.
Identifier: FYPO:0003077
Parent terms: is a abnormal protein autophosphorylation during vegetative growth

Genes whose perturbation gives this phenotype (2):
- cds1 (replication checkpoint kinase cds1): cds1-deltaC (partial_amino_acid_deletion, Not assayed or wild type, Western blot assay) PMID:19357077; FKBP-cds1-cat (fusion_or_chimera, Not assayed or wild type, Enzyme assay data) PMID:16618806
- pol1 (DNA-directed DNA polymerase alpha catalytic subunit POL1): swi7-H4 (unknown, Not assayed or wild type, Western blot assay) PMID:12514100
